# Amiodarone-Down Sars-Cov-2-S4-6

Organism: Homo sapiens
Source: Enrichr library Enrichr Users Contributed Lists 2020
Set type: gene lists contributed by users
Resource: https://maayanlab.cloud/Enrichr

Up-regulated or higher (66):
HAGHL, NDOR1, CSNK1G2, SEMA4B, RPL28, MAP2K7, NME2, ZBTB7B, BBC3, MBD3, RPL8, SPACDR, NME2P1, PRKD2, RPL18, SLC25A22, BCAR1, ARHGEF18, MED25, FBL, UBE2I, SSR4, BAG6, DGKZ, RHOT2,
SIX5, SNAPC2, DNM2, MAZ, SCAND1, RPL12, AP2A1, INTS1, NR2F6, UBALD1, RPL29, RNF44, ZNF219, BSG, LDB1, NME1-NME2, ZC3H3, PRR12, FBXL19, RPS27, KLF16, NCKAP5L, MEPCE, NDUFS8, RPL38,
PPP6R1, RBM42, NACC1, RPS14, RPL36, SAMD4B, PTPN23, ISOC2, RPLP1, LSM7, HSPBP1, LRFN4, WDR18, PAK4, ZNF598, ZYX
